AT1G06070 binding targets
Arabidopsis thaliana, Plant Cistrome DAP-seq (O'Malley et al. 2016)

Family: bZIP
Product: Basic-leucine zipper (bZIP) transcription factor family protein
GEO sample: GSM1925810
Assay: DAP-seq on PCR-amplified, unmethylated leaf genomic DNA
Peaks: 120
Target rule: peak summit from 1,000 bp upstream to 200 bp downstream of the gene start

Genes with a peak near their start (45):
AT1G30690, MAP18, GBF2, AT1G03022, AT3G58640, TPL, AP3, AGP21, ABCG25, PCAP1, AT1G03020, AT5G10340, MYB70, AT5G51900, TOM2A, AT2G01023, TPS7, AT2G16586, LCBK2, LGT8, AT3G62310, FAO3, AT4G20250, CXE18, AT1G76620,
AT1G16290, AGP1, AT3G41979, BZIP53, AT5G61997, AT2G08986, AT1G31370, AT3G55700, AT5G44310, ADK1, BPS2, AT4G32080, GAPCP-2, MKK6, EXL2, AT4G08949, AT5G56590, AT3G62422, AT5G65900, AT5G23535
